Organism: Mus musculus
Source: Enrichr library Allen Brain Atlas
Set type: genes expressed above or below the brain average in a brain structure
Resource: http://www.brain-map.org/

Up-regulated or higher (301):
A1bg, Abcc2, Abcd3, Abhd11, Acot8, Adamdec1, Adamts10, Adamtsl2, Agbl2, Agpat3, Agr3, Aicda, Aldh16a1, Alpk2, Anln, Ap3s2, Apcs, Apoc2, Armcx5, Artn, Atg5, Atp1b4, Aurkb, Aurkc, Avl9,
B3gnt8, Bard1, Baz2b, Bcl10, Bend3, Bmp8a, C10ORF11, C10ORF88, C12ORF65, C1ORF115, C1ORF74, C2ORF72, C4ORF22, C6ORF15, Cacng1, Calhm4, Capza3, Card9, Casp8ap2, Cblc, Ccdc34, Ccl25, Ccne2, Ccs, Cdc42bpg,
Cdc42ep5, Cdkn2b, Cenpq, Chaf1b, Chmp1a, Cimap1d, Cish, Cldn12, Coq7, Crebzf, Crygd, Cstb, Ctrl, Cyp2s1, Cyth2, Dennd2c, Dmbt1, Dnlz, Dram2, Dsc2, Dynlt4, Eddm3b, Edem1, Edil3, Egf,
Elf4, Emd, Emilin3, Eml2, Enkur, Epcam, Ermp1, Etnk2, Fam124b, Fam135a, Fam170a, Fan1, Fbxl7, Fbxo40, Fcer1g, Fgf15, Fggy, Folr2, Frrs1, Frs3, Galm, Galntl5, Galr1, Gcsh, Gfi1b,
Gfpt2, Gfral, Gja8, Gjb1, Gml, Gmps, Gpha2, Grem2, Grik4, Gstm1, Gsx2, Gtpbp8, Gtse1, Hcrtr1, Hhat, Hlx, Hmox1, Hoxb13, Hrh1, Hsd17b2, Hspg2, Dap, Ifnk, Igdcc3, Il20ra,
Impa2, Impg1, Insl5, Insl6, Kank4, Kcnj16, Kctd21, Klf2, Klhl15, Krt40, Lcorl, Lctl, Lif, Lipa, Lmx1b, LOC101928991, Lrp2bp, Lrrc27, Lrrc8a, Ltc4s, M6pr, Mc4r, Mcm3, Med8, Mkks,
Mlxipl, Mmel1, Mmp10, Mnat1, Mocs3, Mpp4, Mpzl2, Mrpl32, Msto1, Mtrr, Myb, Mybphl, Myh7, Myo6, Myom3, Ncoa4, Neurl3, Nfam1, Ngfr, Nhlh1, Nhlrc1, Nlrc4, Nlrx1, Nme5, Nod2,
Nodal, Myc, Nsun4, Nup210, Nxph2, Oasl2, Ocm, Odf4, Optn, Or10j5, Or2b11, Or4q3, Or52d1, Osgin1, Ostn, Otor, Palb2, Parp2, Pbld1, Pcdhac1, Pcdhga2, Pcdhga3, Pdcd10, Pdgfrl, Pdik1l,
Pdlim2, Pdzd7, Pex14, Pglyrp2, PIH1D3, Pikfyve, Pilrb1, Pkmyt1, Pla2g4a, Plac8, Plk3, Plxna3, Polm, Pon3, Pou2af3, Ppcs, Prr9, Ptpn18, Pycr2, Qprt, Rbm27, Rbm4b, Rcbtb2, Rgs2, Rnf115,
Rnf41, Rpp21, Ryk, S100a3, S100b, Scn7a, Scnn1g, Sec16b, Sec24a, Selenbp1, Serpina11, Sgo2a, Sgpp1, Sh3bgrl2, Shh, Slamf1, Slc12a3, Slc16a3, Slc16a4, Slc25a31, Slc28a3, Slc36a4, Slc38a4, Smtnl2, Smurf1,
Snx5, Snx6, Sord, Spam1, Spint4, Spns3, Stard10, Stk3, Taf13, TAS2R41, TAS2R7, Tbc1d2b, Tbx21, Tfpi, Tgfb1i1, Thtpa, Thumpd1, Thumpd2, Tll1, Tm7sf2, Tmcc2, Tmco1, Tmed1, Tmeff1, Tmem17,
Tmem185b, Tmem190, Tmem45a, Tmprss11a, Tnfsf15, Tnni3, Traf5, Trat1, Trim14, Trim55, Trim8, Trpm6, Tshb, Tshz2, Tslp, Ttc23l, Ube2i, Upk1b, Usp42, Zcwpw1, Zdhhc12, Zfp2, Zfp503, ZNF384, ZNF438,
Zscan29

Down-regulated or lower (300):
Abcd1, Ablim3, Acbd7, Acsm5, Adam21, Afp, Agbl5, Agrp, Ajap1, AKR1C4, Anpep, Ap4e1, Por, Arhgdib, Arl13b, Arl15, Arl5b, Atp4b, Atp7a, B9d1, Barhl1, Brwd3, C10ORF90, C15ORF40, C1ORF111,
C1ORF189, C2cd2l, C2ORF80, C4ORF29, C7ORF31, C8a, C9ORF142, C9ORF78, Cacna1g, Cadps2, Capn10, Cbln1, CCDC169-SOHLH2, Ccdc17, Ccdc57, Ccdc68, Ccdc82, Cd200r1l, Cd3d, Cd47, Cd6, Cdc42bpa, Cdc42se1, Cdca2, Cdkl3,
Cdx1, Celf3, Cenpe, Chtf8, Cited2, Ckmt2, Clrn1, Col7a1, Cspg4, Ctxn1, CXORF57, Cyb561, Dbf4, Ddx46, Dkc1, Dmrt1, Dnajb5, Doc2b, Dpp7, Ednrb, Egfl7, Elmod2, Epc2, Erbin, Eya1,
Eya2, Fads2, Fgfbp1, Fiz1, Flt3l, Fmod, Foxs1, Frem1, Fstl4, Fxyd3, Gal3st2, Gcm2, Gfra2, Ggh, Gja4, Gna15, Gpr146, Gpr39, Gpr83, Gpsm1, Gramd4, Gstcd, Hexd, Hk2, Hmgcll1,
Hnrnpm, Hpgd, Hrh3, Hs2st1, Htr6, Htr7, Ifrd1, Igsf6, Igsf9, Il18, Il23a, Il5ra, Il9r, Irak1bp1, Itih4, Itm2a, Itm2c, Itprip, Itpripl1, Izumo3, Jph2, Kcne5, Kctd13, Khdrbs2, Kif24,
Klhl6, Krt1, Leng8, Lgals4, LOC101928761, Loxl1, Lrrc58, Ltbp2, Ltbp4, Malt1, Maoa, Map3k14, Map3k15, Med22, Mgat4c, Mmd, Mmp20, Moxd1, Mpig6b, Mrpl14, Mst1r, Nmi, Narf, Nat14, Nckap1l,
Nemp1, Nnat, Npl, Nppc, Npr3, Npy1r, Nudt13, Nup50, Or10p1, Orc4, Pcdh8, Pcdhga9, Pck2, Pcsk5, Pdxp, Pdzrn4, Pelp1, Pf4, Piga, Pigs, Pik3r6, Pkhd1l1, Pkib, Plec, Plek,
Plekhh2, Plxnb2, Pole, Popdc1, Ppp1r3b, Prdm16, Prdm6, Prkcg, Prkg1, Prm3, Pros1, Prrg1, Psip1, Psme2, Ptpn2, Ptprb, Rac3, Rad9b, Rangrf, Rapgefl1, Rarres1, Raver2, Rbm12, Rccd1, Rdh5,
Rev1, Rfc5, Rgs9, Rims3, Rnf25, Rnft1, Rph3al, Rpia, Rtbdn, S100a8, Sack1a, Sash1, Saxo2, Saxo6, Scai, Scgb3a1, Scn3a, Scn9a, Senp1, Septin12, Septin8, Sf3b3, Sfpq, Sgms2, Shc1,
Shisa7, Six3, Ska1, Rfc1, Slc25a38, Slc30a2, Slc35f4, Slc66a1, Slc7a11, Smad9, Smarca1, Sntn, Sorcs2, Spag8, Spata21, Spint2, Srd5a2, Srsf11, Sstr1, Stk32b, Sulf1, Suz12, Sycp1, Syt6, Taf8,
Tas2r131, Tbc1d20, Tbccd1, Tbx19, Tcea1, Tdrd6, Tesk2, Tfap2b, Thbs1, Timp3, Tm9sf1, Tmem121b, Tmem196, Tmem229a, Tmem86a, Tmie, Tmprss11e, Tnfaip3, Tnfrsf18, Tnfrsf1a, Tram1, Trappc6a, Trim17, Trp53i11, Tsnaxip1,
Ttc22, Ugt1a1, Unc13b, Upk1a, Usp30, Utp23, Vegfc, Vwa5b1, Wdr19, Xrcc1, Zbtb37, Zbtb8b, Zc3h12d, Zcchc24, Zfp14, Zfp287, Zfp335, Zfp467, Zgpat, Zic4, Zmat1, Zmynd10, ZNF606, ZNF777, ZNF91

Gene set: retropontine reticular area
